Set: mRNA 3'-end processing (GO:0031124)
Species: Danio rerio
Database: FishEnrichr library GO Biological Process 2018
Set type: genes annotated to a Gene Ontology biological process

Genes (21):
- cdc73 (cell division cycle 73, Paf1/RNA polymerase II complex component, homolog (S. cerevisiae))
- clp1 (cleavage factor polyribonucleotide kinase subunit 1)
- cpsf1 (cleavage and polyadenylation specific factor 1)
- cpsf3 (cleavage and polyadenylation specific factor 3)
- cpsf4 (cleavage and polyadenylation specific factor 4)
- cpsf6 (cleavage and polyadenylation specific factor 6)
- cstf2 (cleavage stimulation factor subunit 2)
- fip1l1a (factor interacting with PAPOLA and CPSF1a)
- fip1l1b (factor interacting with PAPOLA and CPSF1b)
- lsm11 (LSM11, U7 small nuclear RNA associated)
- nudt21 (nudix hydrolase 21)
- papola (poly(A) polymerase alpha)
- papolg (poly(A) polymerase gamma)
- pcf11 (PCF11 cleavage and polyadenylation factor subunit)
- polr2d (RNA polymerase II subunit D)
- slbp (stem-loop histone mRNA binding protein)
- slbp2 (stem-loop binding protein 2)
- ssu72 (SSU72 homolog, RNA polymerase II CTD phosphatase)
- tent4a (terminal nucleotidyltransferase 4A)
- tut1 (terminal uridylyl transferase 1, U6 snRNA-specific)
- wdr33 (WD repeat domain 33)
